Organism: Homo sapiens
Source: Harmonizome dataset COSMIC Cell Line Gene Mutation Profiles
Set type: cell line
Association: gene-cell line associations by mutation of gene in cell line
Measurement: gene mutation by data aggregation

Genes (409):
ABCA13, ABCB5, ACOX1, ACOX2, ACP3, ACYP2, ADAMTS20, ADAMTSL1, ADAMTSL2, ADCY10, ADGRA2, ADGRG5, ADGRV1, ADNP, AHNAK, AKAP13, AKR1B1, ALB, ALG13, ALK, ALMS1, AMACR, AMBP, ANGPT4, ANK2,
ANKFN1, ANKRD35, ANKRD36BP1, ANKRD46, ANP32CP, AP2B1, APTX, ARID5B, ARIH1, ARRDC5, ATP13A1, ATP2B1, ATRNL1, AUH, BBS9, BCORL1, BIN3, BRINP2, BSN, BTD, CACNA1S, CAPN3, CCDC141, CCDC144CP, CCDC82,
CCDC88C, CD19, CD276, CDH7, CDK5RAP3, CECR2, CELA3B, CIBAR2, CKB, CLEC5A, CLK3, CNOT3, CNTN2, CNTNAP2, CNTNAP4, COL17A1, COL6A2, COPB1, COPZ1, COX4I1, CRNKL1, CRY1, CSMD1, CSTL1, CTRB1,
CXCL10, CYP2J2, CYP8B1, DCD, DCHS1, DCHS2, DCSTAMP, DDX12P, DDX18, DEAF1, DEFB134, DHFR, DHX8, DIP2C, DMD, DMKN, DMXL1, DNAH1, DNAH10, DNAH11, DNAJC28, DNMT3A, DSCAM, DSEL, DTX2,
DUSP5, EIF5B, ENAM, ENTREP3, EPB41, EPHA3, EPHB1, EYS, F5, FABP1, FAM120B, FAM124B, FAM81A, FANCD2, FASTKD2, FAT1, FBN2, FBXW10, FCRL5, FGF9, FGFR4, FKBP2, FKBP5, FMNL2, FNDC3B,
FNTA, FOXR2, FPGS, FRMD7, FRMPD1, FRMPD4, FTSJ1, GAPVD1, GJA1, GJA10, GMPR2, GPATCH1, GPR157, GPR87, GRID1, GRIK1, GSTA4, GTF3C4, HEG1, HMCN1, HNRNPUL1, HOMEZ, HS1BP3, HSPBAP1, HSPG2,
HTT, IBSP, IFNAR1, IFRD1, IFT140, IFT81, IGFL1, IGSF9B, INSRR, IQSEC1, ITGAD, ITIH6, ITPR1, ITPR3, ITPRID1, JARID2, KCND1, KCNN2, KCNRG, KCNS3, KDM4C, KIAA1671, KIF21B, KIF7, KLRC1,
KMT5B, KRTAP3-3, KRTAP4-8, KRTAP5-2, KSR1, LAMA1, LAYN, LCE2C, LCNL1, LEPR, LIMCH1, LPCAT2, LPIN3, LRRC19, LRRIQ1, LRRTM2, MAD1L1, MAN1B1, MAN2B1, MAN2B2, MAP1A, MAP2K5, MAPK12, MDN1, MEGF6,
MEX3B, MICAL3, MKI67, MLPH, MLXIP, MON2, MTSS2, MUC16, MUC4, MXI1, MYEF2, MYH13, MYLK3, MYO15A, MYO3A, MYOG, MYORG, NACA, NAPRT, NCAPD2, NDUFAF3, NDUFS3, NEUROD6, NLRP14, NLRP2,
NLRP5, NMNAT3, NOP16, NPBWR2, NUAK1, NUDT19, NUP153, NUP205, NWD2, OCLN, ODAM, OR10G2, OR2T3, OR4N5, OR5B17, OR5D3, OR5H1, OR6X1, OR8D1, OR8S1, OTX2, PALMD, PAM, PARD3B, PBK,
PCCA, PCDHGA6, PCDHGC5, PCLO, PDE10A, PDZRN3, PFKFB2, PGAM2, PHF14, PHIP, PIEZO1, PIGN, PIKFYVE, PIM2, PKD1, PLEC, PLEKHG5, PLEKHG6, PLXNA4, PLXNC1, POLE, POLN, POLR2A, POM121, POTED,
PRG3, PRKAA2, PRKD2, PRRT1, PSME4, PTAFR, PTPRS, PTPRT, PTX4, PWP2, QRICH2, R3HDM1, RAET1L, RAG1, RAPH1, RERE, RETREG2, RGPD4, RHOT1, RNF4, RNF43, RSPH4A, S100A7A, SAMD4A, SATL1,
SCGB2A1, SCNM1, SCTR, SDK1, SEC24C, SEL1L, SEPTIN9, SERPINI2, SETD5, SHANK1, SHMT1, SLC1A2, SLC22A2, SLC22A25, SLC25A47, SLC2A9, SLC30A3, SLC36A4, SLC4A2, SLC4A5, SLC7A1, SLC9A9, SLF1, SLIRP, SLITRK5,
SMC4, SMNDC1, SMUG1, SNTB1, SOX10, SPNS3, SSUH2, SSX6P, ST14, STAG2, SUZ12, SV2C, SYCE2, SYNE1, TADA2A, TARBP1, TBC1D14, TBC1D2B, TBC1D31, TBL1Y, TGM4, THADA, TICAM1, TLE1, TLR4,
TMEM183A, TMPRSS2, TNNI3K, TOGARAM1, TOP1, TPM4, TRANK1, TRDN, TRHDE, TRIM36, TRIM7, TRPA1, TRPM1, TRPV4, TSPAN32, TTN, TXNRD3, UBA6, UBE3B, UCHL3, UNC79, USP34, USP42, USP6, UTS2B,
VWA3B, WASH4P, WDR4, WDR48, WDR59, WFIKKN2, WT1, WWC1, XAF1, XIRP1, XIRP2, YES1, ZBTB11, ZC3H11A, ZC3H4, ZC3H7A, ZFP30, ZNF234, ZNF324B, ZNF329, ZNF385B, ZNF423, ZNF432, ZNF441, ZNF530,
ZNF561, ZNF614, ZNF615, ZNF687, ZNF724, ZNF804A, ZNHIT3, ZP4, ZXDB

Set: H4
